cdh19
Homo sapiens, Harmonizome dataset GeneRIF Biological Term Annotations

cadherin 19, type 2. This gene is one of three related type II cadherin genes situated in a cluster on chromosome 18. The encoded protein is a calcium dependent cell-cell adhesion glycoprotein containing five extracellular cadherin repeats. Loss of cadherins may be associated with cancer formation. Alternative splicing results in multiple transcript variants for this gene. [provided by RefSeq, Aug 2012] (NCBI Entrez Gene Database, 28513)

Set type: biological term
Association: gene-biological term associations from literature-supported statements describing functions of genes
Measurement: association by literature curation

Genes (2):
- ZC3H12A (zinc finger CCCH-type containing 12A)
- CDH19 (cadherin 19)
